# calcified aortic valve cusp

Organism: Mus musculus
Source: Mouse Genome Informatics, Mammalian Phenotype annotations of single-gene genotypes

pathologic deposition of calcium salts in one or more cusps (leaflets) of the aortic valve

Genes whose perturbation gives this phenotype (3):
- Rbpj (recombination signal binding protein for immunoglobulin kappa J region): Rbpj<tm1Kyo>/Rbpj<+> PMID:21493891
- Notch1 (notch 1): Notch1<tm1Con>/Notch1<+> PMID:21493891
- Spp1 (secreted phosphoprotein 1): Spp1<tm1Blh>/Spp1<tm1Blh> PMID:12466120; Spp1<tm1Blh>/Spp1<+> PMID:12466120

Identifier: MP:0031518
Synonyms: aortic cusp calcification; aortic leaflet calcification; aortic valve cusp calcification; aortic valve leaflet calcification; calcified aortic valve cusps; calcified aortic valve leaflet
Parent terms: is a calcified aortic valve; is a abnormal aortic valve cusp morphology
